NERISPIRDINE
Homo sapiens, DGIdb

Targets (50):
- KCNA1 (potassium voltage-gated channel subfamily A member 1): blocker; ChEMBL
- KCNA10 (potassium voltage-gated channel subfamily A member 10): blocker; ChEMBL
- KCNA2 (potassium voltage-gated channel subfamily A member 2): blocker; ChEMBL
- KCNA3 (potassium voltage-gated channel subfamily A member 3): blocker; ChEMBL
- KCNA4 (potassium voltage-gated channel subfamily A member 4): blocker; ChEMBL
- KCNA5 (potassium voltage-gated channel subfamily A member 5): blocker; ChEMBL
- KCNA6 (potassium voltage-gated channel subfamily A member 6): blocker; ChEMBL
- KCNA7 (potassium voltage-gated channel subfamily A member 7): blocker; ChEMBL
- KCNB1 (potassium voltage-gated channel subfamily B member 1): blocker; ChEMBL
- KCNB2 (potassium voltage-gated channel subfamily B member 2): blocker; ChEMBL
- KCNC1 (potassium voltage-gated channel subfamily C member 1): blocker; ChEMBL
- KCNC2 (potassium voltage-gated channel subfamily C member 2): blocker; ChEMBL
- KCNC3 (potassium voltage-gated channel subfamily C member 3): blocker; ChEMBL
- KCNC4 (potassium voltage-gated channel subfamily C member 4): blocker; ChEMBL
- KCND1 (potassium voltage-gated channel subfamily D member 1): blocker; ChEMBL
- KCND2 (potassium voltage-gated channel subfamily D member 2): blocker; ChEMBL
- KCND3 (potassium voltage-gated channel subfamily D member 3): blocker; ChEMBL
- KCNF1 (potassium voltage-gated channel modifier subfamily F member 1): blocker; ChEMBL
- KCNG1 (potassium voltage-gated channel modifier subfamily G member 1): blocker; ChEMBL
- KCNG2 (potassium voltage-gated channel modifier subfamily G member 2): blocker; ChEMBL
- KCNG3 (potassium voltage-gated channel modifier subfamily G member 3): blocker; ChEMBL
- KCNG4 (potassium voltage-gated channel modifier subfamily G member 4): blocker; ChEMBL
- KCNH1 (potassium voltage-gated channel subfamily H member 1): blocker; ChEMBL
- KCNH2 (potassium voltage-gated channel subfamily H member 2): blocker; ChEMBL, TTD
- KCNH3 (potassium voltage-gated channel subfamily H member 3): blocker; ChEMBL
- KCNH4 (potassium voltage-gated channel subfamily H member 4): blocker; ChEMBL
- KCNH5 (potassium voltage-gated channel subfamily H member 5): blocker; ChEMBL
- KCNH6 (potassium voltage-gated channel subfamily H member 6): blocker; ChEMBL
- KCNH7 (potassium voltage-gated channel subfamily H member 7): blocker; ChEMBL
- KCNH8 (potassium voltage-gated channel subfamily H member 8): blocker; ChEMBL
- KCNQ1 (potassium voltage-gated channel subfamily Q member 1): blocker; ChEMBL
- KCNQ2 (potassium voltage-gated channel subfamily Q member 2): blocker; ChEMBL
- KCNQ3 (potassium voltage-gated channel subfamily Q member 3): blocker; ChEMBL
- KCNQ4 (potassium voltage-gated channel subfamily Q member 4): blocker; ChEMBL
- KCNQ5 (potassium voltage-gated channel subfamily Q member 5): blocker; ChEMBL
- KCNS1 (potassium voltage-gated channel modifier subfamily S member 1): blocker; ChEMBL
- KCNS2 (potassium voltage-gated channel modifier subfamily S member 2): blocker; ChEMBL
- KCNS3 (potassium voltage-gated channel modifier subfamily S member 3): blocker; ChEMBL
- KCNV1 (potassium voltage-gated channel modifier subfamily V member 1): blocker; ChEMBL
- KCNV2 (potassium voltage-gated channel modifier subfamily V member 2): blocker; ChEMBL
- SCN10A (sodium voltage-gated channel alpha subunit 10): blocker; ChEMBL
- SCN11A (sodium voltage-gated channel alpha subunit 11): blocker; ChEMBL, TTD
- SCN1A (sodium voltage-gated channel alpha subunit 1): blocker; ChEMBL
- SCN2A (sodium voltage-gated channel alpha subunit 2): blocker; ChEMBL
- SCN3A (sodium voltage-gated channel alpha subunit 3): blocker; ChEMBL
- SCN4A (sodium voltage-gated channel alpha subunit 4): blocker; ChEMBL
- SCN5A (sodium voltage-gated channel alpha subunit 5): blocker; ChEMBL
- SCN7A (sodium voltage-gated channel alpha subunit 7): blocker; ChEMBL
- SCN8A (sodium voltage-gated channel alpha subunit 8): blocker; ChEMBL
- SCN9A (sodium voltage-gated channel alpha subunit 9): blocker; ChEMBL
